# Acidoses

Organism: Mus musculus
Source: Rat Genome Database disease ontology annotations
Evidence codes: IEP expression pattern; ISO sequence orthology

A pathologic condition of acid accumulation or depletion of base in the body. The two main types are RESPIRATORY ACIDOSIS and metabolic acidosis, due to metabolic acid build up.

Genes annotated directly (17):
- Cldn14 (claudin 14): ISO PMID:17383680
- Nfe2l2 (nuclear factor, erythroid derived 2, like 2): ISO from CTD PMID:29618784
- Slc4a1 (solute carrier family 4 (anion exchanger), member 1): ISO from ClinVar PMID:25741868
- Otc (ornithine transcarbamylase): ISO PMID:9472964
- Amt (aminomethyltransferase): ISO PMID:3877504
- Slc6a14 (solute carrier family 6 (neurotransmitter transporter), member 14): ISO PMID:15300171
- Cps1 (carbamoyl-phosphate synthetase 1): ISO PMID:9472964
- Slc9a4 (solute carrier family 9 (sodium/hydrogen exchanger), member 4): ISO from CTD PMID:20484819
- Cyp27b1 (cytochrome P450, family 27, subfamily b, polypeptide 1): ISO PMID:6282936
- Adm (adrenomedullin): ISO PMID:17255858
- Gys2 (glycogen synthase 2): ISO from ClinVar PMID:16199547
- Egfr (epidermal growth factor receptor): ISO from ClinVar PMID:25741868
- Slc26a4 (solute carrier family 26, member 4): ISO PMID:12388388
- Slc34a1 (solute carrier family 34 (sodium phosphate), member 1): IEP PMID:18535837; ISO PMID:19439519
- Galt (galactose-1-phosphate uridyl transferase): ISO from ClinVar PMID:10070616
- Hesx1 (homeobox gene expressed in ES cells): ISO from ClinVar PMID:19093031
- Agxt (alanine-glyoxylate aminotransferase): ISO from ClinVar PMID:25741868

Further genes annotated to more specific terms (142):
- Gatm (glycine amidinotransferase (L-arginine:glycine amidinotransferase))
- Atp1a3 (ATPase, Na+/K+ transporting, alpha 3 polypeptide)
- Las1l (LAS1-like (S. cerevisiae))
- Atp5po (ATP synthase peripheral stalk subunit OSCP)
- Slc25a19 (solute carrier family 25 (mitochondrial thiamine pyrophosphate carrier), member 19)
- Hnf4a (hepatic nuclear factor 4, alpha)
- Tufm (Tu translation elongation factor, mitochondrial)
- Oxct1 (3-oxoacid CoA transferase 1)
- Trmt10c (tRNA methyltransferase 10C, mitochondrial RNase P subunit)
- Slc4a2 (solute carrier family 4 (anion exchanger), member 2)
- Suclg2 (succinate-Coenzyme A ligase, GDP-forming, beta subunit)
- Ivd (isovaleryl coenzyme A dehydrogenase)
- Ptpn11 (protein tyrosine phosphatase, non-receptor type 11)
- Tars2 (threonyl-tRNA synthetase 2, mitochondrial (putative))
- Palb2 (partner and localizer of BRCA2)
- Mybpc3 (myosin binding protein C, cardiac)
- Pnpt1 (polyribonucleotide nucleotidyltransferase 1)
- Atp6v0a4 (ATPase, H+ transporting, lysosomal V0 subunit A4)
- Dnm1l (dynamin 1-like)
- Ndufv1 (NADH:ubiquinone oxidoreductase core subunit V1)
- Slc7a7 (solute carrier family 7 (cationic amino acid transporter, y+ system), member 7)
- Vars2 (valyl-tRNA synthetase 2, mitochondrial)
- Hsd17b10 (hydroxysteroid (17-beta) dehydrogenase 10)
- Cep290 (centrosomal protein 290)
- Slc38a3 (solute carrier family 38, member 3)
- Ngly1 (N-glycanase 1)
- Hmbs (hydroxymethylbilane synthase)
- Cplane1 (ciliogenesis and planar polarity effector 1)
- Slc25a42 (solute carrier family 25, member 42)
- Cyp11b2 (cytochrome P450, family 11, subfamily b, polypeptide 2)
- Fbn1 (fibrillin 1)
- Tmem70 (transmembrane protein 70)
- Echs1 (enoyl Coenzyme A hydratase, short chain, 1, mitochondrial)
- Polg (polymerase (DNA directed), gamma)
- Pdx1 (pancreatic and duodenal homeobox 1)
- Slc26a3 (solute carrier family 26, member 3)
- Pcx (pyruvate carboxylase)
- Asl (argininosuccinate lyase)
- Ca2 (carbonic anhydrase 2)
- Dnmt3a (DNA methyltransferase 3A)
- Creld1 (cysteine-rich with EGF-like domains 1)
- Atp6v1c2 (ATPase, H+ transporting, lysosomal V1 subunit C2)
- Oplah (5-oxoprolinase (ATP-hydrolysing))
- Tsfm (Ts translation elongation factor, mitochondrial)
- Mmut (methylmalonyl-Coenzyme A mutase)
- Ca1 (carbonic anhydrase 1)
- Kcnj16 (potassium inwardly-rectifying channel, subfamily J, member 16)
- Slc4a4 (solute carrier family 4 (anion exchanger), member 4)
- Umod (uromodulin)
- mt-Ts1 (tRNA serine 1, mitochondrial)
- Mrps23 (mitochondrial ribosomal protein S23)
- Slc16a1 (solute carrier family 16 (monocarboxylic acid transporters), member 1)
- Mtor (mechanistic target of rapamycin kinase)
- Tafazzin (tafazzin, phospholipid-lysophospholipid transacylase)
- Scn4a (sodium channel, voltage-gated, type IV, alpha)
- Son (Son DNA binding protein)
- Arid1b (AT-rich interaction domain 1B)
- Myh9 (myosin, heavy polypeptide 9, non-muscle)
- Ca5a (carbonic anhydrase 5A)
- Foxg1 (forkhead box G1)
- Acat1 (acetyl-Coenzyme A acetyltransferase 1)
- Trmu (tRNA 5-methylaminomethyl-2-thiouridylate methyltransferase)
- Mpc1 (mitochondrial pyruvate carrier 1)
- Ins1 (insulin I)
- Kcnj10 (potassium inwardly-rectifying channel, subfamily J, member 10)
- Lias (lipoic acid synthetase)
- Plat (plasminogen activator, tissue)
- Pygl (liver glycogen phosphorylase)
- Foxred1 (FAD-dependent oxidoreductase domain containing 1)
- mt-Tl1 (tRNA leucine 1, mitochondrial)
- Slc44a4 (solute carrier family 44, member 4)
- Lonp1 (lon peptidase 1, mitochondrial)
- Serpina7 (serine (or cysteine) peptidase inhibitor, clade A (alpha-1 antiproteinase, antitrypsin), member 7)
- Clcn5 (chloride channel, voltage-sensitive 5)
- Hadhb (hydroxyacyl-CoA dehydrogenase trifunctional multienzyme complex subunit beta)
- Pdp1 (pyruvate dehydrogenase phosphatase catalytic subunit 1)
- Pts (6-pyruvoyl-tetrahydropterin synthase)
- Slc1a4 (solute carrier family 1 (glutamate/neutral amino acid transporter), member 4)
- Huwe1 (HECT, UBA and WWE domain containing 1)
- Arx (aristaless related homeobox)
- Wnt7a (WNT family member 7A)
- Pax4 (paired box 4)
- Agk (acylglycerol kinase)
- Ppp1r12b (protein phosphatase 1, regulatory subunit 12B)
- Gata6 (GATA binding protein 6)
- Bcs1l (BCS1 homolog, ubiquinol-cytochrome c reductase complex chaperone)
- Trrap (transformation/transcription domain-associated protein)
- Runx2 (runt related transcription factor 2)
- Arid2 (AT-rich interaction domain 2)
- Wdr72 (WD repeat domain 72)
- Foxi1 (forkhead box I1)
- Rtn4ip1 (reticulon 4 interacting protein 1)
- Ocrl (OCRL, inositol polyphosphate-5-phosphatase)
- Dlat (dihydrolipoamide S-acetyltransferase)
- Pdha1 (pyruvate dehydrogenase E1 alpha 1)
- Cacna1a (calcium channel, voltage-dependent, P/Q type, alpha 1A subunit)
- Surf1 (surfeit gene 1)
- Rhcg (Rh family C glycoprotein)
- Atp6v1b1 (ATPase, H+ transporting, lysosomal V1 subunit B1)
- Opa1 (OPA1, mitochondrial dynamin like GTPase)
- Magel2 (MAGE family member L2)
- Fars2 (phenylalanine-tRNA synthetase 2, mitochondrial)
- Pdhb (pyruvate dehydrogenase (lipoamide) beta)
- Pah (phenylalanine hydroxylase)
- Edn1 (endothelin 1)
- Tango2 (transport and golgi organization 2)
- Dab2 (disabled 2, mitogen-responsive phosphoprotein)
- Cc2d2a (coiled-coil and C2 domain containing 2A)
- Acad9 (acyl-Coenzyme A dehydrogenase family, member 9)
- Ren1 (renin 1 structural)
- Kcnh5 (potassium voltage-gated channel, subfamily H (eag-related), member 5)
- Mrps16 (mitochondrial ribosomal protein S16)
- Ins2 (insulin II)
- Ndufb3 (NADH:ubiquinone oxidoreductase subunit B3)
- Rmnd1 (required for meiotic nuclear division 1 homolog)
- Insr (insulin receptor)
- Mefv (Mediterranean fever)
- Cdkl5 (cyclin dependent kinase like 5)
- Hmgcs2 (3-hydroxy-3-methylglutaryl-Coenzyme A synthase 2)
- Pex6 (peroxisomal biogenesis factor 6)
- Ctns (cystinosis, nephropathic)
- Rrm2b (ribonucleotide reductase M2 B (TP53 inducible))
- Fbxl4 (F-box and leucine-rich repeat protein 4)
- Pdhx (pyruvate dehydrogenase complex, component X)
- mt-Nd6 (NADH dehydrogenase 6, mitochondrial)
- Lars2 (leucyl-tRNA synthetase, mitochondrial)
- Kcnj11 (potassium inwardly rectifying channel, subfamily J, member 11)
- Ctsb (cathepsin B)
- Chchd4 (coiled-coil-helix-coiled-coil-helix domain containing 4)
- Dguok (deoxyguanosine kinase)
- Dld (dihydrolipoamide dehydrogenase)
- Gnb1 (guanine nucleotide binding protein (G protein), beta 1)
- Suclg1 (succinate-CoA ligase, GDP-forming, alpha subunit)
- Iscu (iron-sulfur cluster assembly enzyme)
- Aqp2 (aquaporin 2)
- Pus7 (pseudouridylate synthase 7)
- Sbds (SBDS ribosome maturation factor)
- Fbp1 (fructose bisphosphatase 1)
- Tra2b (transformer 2 beta)
- Pnpla8 (patatin-like phospholipase domain containing 8)
- Apoo (apolipoprotein O)
- Letm1 (leucine zipper-EF-hand containing transmembrane protein 1)

Identifier: DOID:9002802
Synonyms: acidosis
Parent terms: is a Acid-Base Imbalance
Child terms with annotated genes: metabolic acidosis (116); nuclear type mitochondrial complex I deficiency 20 (6); renal tubular acidosis (19); Succinyl-CoA:3-oxoacid CoA transferase deficiency (1); Respiratory Acidosis (1); Ketosis (20)
